Compound: EZH2-IN-2
Species: Homo sapiens
Database: Probes & Drugs

Targets (4):
- CYP2C19 (cytochrome P450 family 2 subfamily C member 19): biochemical pActivity 5.66
- CYP2C8 (cytochrome P450 family 2 subfamily C member 8): biochemical pActivity 5.61
- CYP3A4 (cytochrome P450 family 3 subfamily A member 4): biochemical pActivity 5.12
- EZH2 (enhancer of zeste 2 polycomb repressive complex 2 subunit): biochemical pActivity 7.36; cellular pActivity 7.69
